# positive regulation of lung alveolus development

Organism: Rattus norvegicus
Source: Gene Ontology annotations
Aspect: biological process
Evidence codes: IEP expression pattern; ISO sequence orthology; ISS sequence or structural similarity

Any process that activates or increases the frequency, rate or extent of lung alveolus development.

Genes annotated directly (2):
- Epas1 (endothelial PAS domain protein 1): involved in, IEP PMID:23962064
- Wfdc2 (WAP four-disulfide core domain 2): involved in, ISS; ISO

Identifier: GO:1904655
Synonyms: positive regulation of alveolarization; positive regulation of alveologenesis; up regulation of alveolarization; up regulation of alveologenesis; up regulation of lung alveolus development; up-regulation of alveolarization
Parent terms: is a positive regulation of developmental process; is a positive regulation of multicellular organismal process; is a regulation of lung alveolus development
Regulates: positively regulates lung alveolus development
